microRNA: mmu-miR-6905-3p
Species: Mus musculus
Database: DIANA-TarBase v9

Targets supported by HITS-CLIP (4):
Celf1, Ncoa2, Irf4, Rapgefl1
